parotid gland
Mus musculus, TISSUES (Jensen lab), knowledge channel; confidence from 1 to 5

Either of a pair of large serous salivary glands situated below and in front of the ear.

Identifier: BTO:0001004
Parent terms: is a salivary gland; part of ear
Aspect: BrendaTissueOBO

Genes annotated directly (1):
- Bpifa2 (BPI fold containing family A, member 2): confidence 4, UniProtKB-RC
